# negative regulation of cerebellar granule cell precursor proliferation

Organism: Mus musculus
Source: Gene Ontology annotations
Aspect: biological process
Evidence codes: IEA electronic annotation; IMP mutant phenotype; ISO sequence orthology

The process that stops, prevents or reduces the rate or extent of granule cell precursor proliferation.

Genes annotated directly (2):
- Slc6a4 (solute carrier family 6 (neurotransmitter transporter, serotonin), member 4): involved in, ISO; IEA
- Cend1 (cell cycle exit and neuronal differentiation 1): acts upstream of or within, IMP PMID:20153830

Identifier: GO:0021941
Synonyms: down regulation of granule cell precursor proliferation; down-regulation of granule cell precursor proliferation; downregulation of granule cell precursor proliferation
Parent terms: is a regulation of cerebellar granule cell precursor proliferation; is a negative regulation of neural precursor cell proliferation
Regulates: negatively regulates cerebellar granule cell precursor proliferation
